Organism: Caenorhabditis elegans
Source: WormEnrichr library GO Molecular Function AutoRIF Predicted zscore
Set type: genes predicted for the term from their co-expression with genes already linked to it

Genes (200):
ZK899.2, hlb-1, spc-1, let-4, dnj-27, sqt-2, C06E7.4, mlt-8, K01A2.5, cdh-12, ptr-15, dnj-7, mua-3, mboa-1, F23H12.5, C09F9.2, T19B10.2, lipl-6, lon-3, ZK154.4, Y43F4A.1, lpr-3, sup-37, grh-1, F52F10.2,
ptr-18, subs-4, Y38H8A.1, T09B4.8, wrt-1, tag-297, mlt-9, dpy-8, aagr-4, let-268, agxt-1, dpy-3, C14H10.3, cdh-7, C34F6.1, pat-4, calu-1, W01C8.5, mltn-3, dhs-27, ZC84.1, Y65B4BL.1, dhs-16, bre-1, F15B9.8,
F41G3.3, cutl-6, ddr-2, pdi-6, alh-3, F01D5.6, wrt-10, nra-4, C52D10.3, cyn-6, C53C11.5, F44E2.4, crb-1, prmn-1, mig-6, dep-1, lact-5, ptr-19, K08B12.1, noah-1, grd-1, unc-52, acs-20, dpy-11, C05C8.7,
clec-180, F10G8.8, T19B10.5, pan-1, H03E18.1, cdh-5, fdgt-1, C34C12.6, Y71G12B.25, enpl-1, gly-8, dlg-1, C05D9.3, acn-1, ile-2, unc-112, C26B9.3, lam-1, sym-1, dbd-18, C01F1.5, lron-1, noah-2, rml-5, C44C1.1,
sqt-3, pdi-2, hum-6, sups-1, dre-1, col-76, Y39G8B.1, K08E7.5, pxn-2, D1005.2, igcm-1, atrn-1, ptc-3, lpr-5, fkb-3, Y102A11A.5, epi-1, F53B3.5, F47B7.2, F49E10.2, oac-46, T03D8.6, zipt-7.2, F20G2.3, rml-4,
txdc-12.1, F30H5.3, tsp-14, cuti-1, nid-1, ptr-1, hsp-3, K02G10.5, lgx-1, phy-2, T04B8.5, dpy-18, osr-1, cutl-28, dbd-2, vab-19, spds-1, clec-78, grl-7, nhx-9, let-653, T22F7.3, igcm-3, col-99, T27A10.6,
hum-4, fbn-1, Y46G5A.29, T08G2.2, ttyh-1, ptr-4, lam-2, F21E9.2, F56D2.3, eat-20, crt-1, mlt-10, K10D3.4, C14B9.2, syg-1, C01B10.11, dpy-2, ncam-1, T26C5.2, gldi-9, glf-1, cyn-5, F14B8.5, Y57G11C.31, ZC123.1,
gtnt-16, col-46, ptr-11, cyp-42A1, H42K12.3, tln-1, R03E9.2, T03G6.1, blmp-1, fasn-1, idh-2, R03H10.2, dex-1, trap-2, Y73E7A.8, sqt-1, acdh-10, uggt-1, ZK154.1, col-128, fkb-5, B0393.5, F46G11.2, C32D5.12, dpy-7

Gene list: protein disulfide oxidoreductase activity (GO:0015035)
